Compound: TESTOSTERONE CYPIONATE
Species: Homo sapiens
Database: DSigDB
Evidence: approved drug, PubChem bioassay activity

Targets (1):
- AR (androgen receptor)
